# positive regulation of imaginal disc-derived wing size

Organism: Drosophila melanogaster
Source: Gene Ontology annotations
Aspect: biological process
Evidence codes: IGI genetic interaction

Any process that increases the size of an imaginal disc-derived wing.

Genes annotated directly (1):
- Osi17 (Osiris 17): involved in, IGI with mys PMID:38367779

Identifier: GO:0120198
Parent terms: is a regulation of imaginal disc-derived wing size
